Organism: Drosophila melanogaster
Source: Gene Ontology annotations
Aspect: molecular function
Evidence codes: IBA biological aspect of ancestor; IEA electronic annotation; ISS sequence or structural similarity

Genes annotated directly (1):
- CG15914 (uncharacterized protein): enables, IEA; ISS; IBA

GO term: tRNA-queuosine(34) beta-mannosyltransferase activity
Catalysis of the reaction: GDP-alpha-D-mannose + queuosine34 in tRNA(Asp) = GDP + H+ + O-4''-alpha-D-mannosylqueuosine34 in tRNA(Asp).
Identifier: GO:0016438
Parent terms: is a mannosyltransferase activity; is a catalytic activity, acting on a tRNA
